# CDK4 linked melanoma

Organism: Homo sapiens
Source: Enrichr library Rare Diseases AutoRIF Gene Lists
Set type: genes associated with a disease
Resource: https://amp.pharm.mssm.edu/geneshot/

Genes (36):
ACD, TERT, MDM2, CDKN2A, TNF, CCNA2, MITF, KLHL9, MDM4, CCL5, MC1R, POT1, ABCB5, CDK7, HLA-A, TERF2IP, TYRP1, KLHL6, CDK2, AURKA, LCK, BRCA2, HIF1A, RB1, POU5F1,
GDA, EZH2, BAP1, TRPM1, TCF3, BRAF, CDK6, MLANA, CDK4, TYR, PAX3
